resistance to chemicals: increased (abafungin)
Nakaseomyces glabratus CBS 138, Candida Genome Database phenotype annotations

Parent terms: is a resistance to chemicals: increased

Genes whose perturbation gives this phenotype (1):
- ERG6 (sterol 24-C-methyltransferase): null, haploid, classical genetics PMID:36047961
